# testicular cancer

Organism: Xenopus laevis
Source: Alliance of Genome Resources disease annotations
Evidence codes: IEA electronic annotation

A male reproductive system cancer that is located in the testicles.

Associated genes (3):
- slco1b3.L (solute carrier organic anion transporter family member 1B3 L homeolog): marker via orthology, IEA based on SLCO1B3 (Hsa)
- slco1b3.S (solute carrier organic anion transporter family member 1B3 S homeolog): marker via orthology, IEA based on SLCO1B3 (Hsa)
- gstp1.L (glutathione S-transferase pi 1 L homeolog): implicated via orthology, IEA based on GSTP1 (Hsa)

Further genes annotated to more specific terms (2):
myd88.L myd88.S

Identifier: DOID:2998
Synonyms: cancer of testis; cancer of the testes; childhood neoplasm of the testis; malignant tumor of testis; pediatric testicular neoplasm; testicular cancers
Parent terms: is a endocrine gland cancer; is a male reproductive organ cancer; is a Testicular Neoplasms
Child terms with annotated genes: testicular lymphoma (2)
